Organism: Danio rerio
Source: Alliance of Genome Resources disease annotations
Evidence codes: IEA electronic annotation; TAS traceable author statement

Associated genes (4):
- abcc8 (ATP binding cassette subfamily C member 8): implicated, TAS (sa15863) PMID:38575153 | implicated via orthology, IEA based on Abcc8 (Mmu)
- abcc8b (ATP binding cassette subfamily C member 8b): implicated via orthology, IEA based on Abcc8 (Mmu)
- hk1 (hexokinase 1): implicated via orthology, IEA based on GLK1 (Sce)
- hk2 (hexokinase 2): implicated via orthology, IEA based on GLK1 (Sce)

Further genes annotated to more specific terms (13):
- hadh (hydroxyacyl-CoA dehydrogenase)
- insrb (insulin receptor b)
- kcnj11 (potassium inwardly rectifying channel subfamily J member 11)
- slc16a1b (solute carrier family 16 member 1b)
- glud1a (glutamate dehydrogenase 1a)
- insra (insulin receptor a)
- slc25a36a (solute carrier family 25 member 36a)
- glud1b (glutamate dehydrogenase 1b)
- slc25a33 (solute carrier family 25 member 33)
- slc16a1a (solute carrier family 16 member 1a)
- gck (glucokinase (hexokinase 4))
- slc25a36b (solute carrier family 25 member 36b)
- ctns (cystinosin, lysosomal cystine transporter)

Disease: hyperinsulinemic hypoglycemia
A carbohydrate metabolic disorder that involves low blood glucose resulting from an excess of insulin.
Identifier: DOID:13317
Synonyms: autosomal recessive hyperinsulinism; familial hyperinsulinism with pancreatic nesidioblastosis; hyperinsulinemia hypoglycemia of infancy; hyperinsulinemic hypoglycemia of infancy; infancy hyperinsulinemia hypoglycemia; islet cell hyperplasia
Parent terms: is a hypoglycemia
Child terms with annotated genes: familial hyperinsulinemic hypoglycemia 7 (3); familial hyperinsulinemic hypoglycemia 4 (1); familial hyperinsulinemic hypoglycemia 3 (1); familial hyperinsulinemic hypoglycemia 6 (2); familial hyperinsulinemic hypoglycemia 2 (1); familial hyperinsulinemic hypoglycemia 1 (2); familial hyperinsulinemic hypoglycemia 5 (2); familial hyperinsulinemic hypoglycemia 8 (3)
